# scapuloperoneal myopathy

Organism: Danio rerio
Source: Alliance of Genome Resources disease annotations
Evidence codes: IEA electronic annotation

A muscular dystrophy which begins at the lower legs and affects the shoulder region earlier and more severely than distal arm.

Associated genes (2):
- fhl1b (four and a half LIM domains 1b): implicated via orthology, IEA based on FHL1 (Hsa), Fhl1 (Mmu)
- fhl1a (four and a half LIM domains 1a): implicated via orthology, IEA based on FHL1 (Hsa), Fhl1 (Mmu)

Further genes annotated to more specific terms (13):
- smyhc3 (slow myosin heavy chain 3)
- smyhc1 (slow myosin heavy chain 1)
- myhz1.3 (myosin, heavy polypeptide 1.3, skeletal muscle)
- myhz2 (myosin, heavy polypeptide 2, fast muscle specific)
- myh7 (myosin heavy chain 7)
- smyhc2 (slow myosin heavy chain 2)
- myhc4 (myosin heavy chain 4)
- myhz1.2 (myosin, heavy polypeptide 1.2, skeletal muscle)
- myhz1.1l (myosin, heavy polypeptide 1.1, like)
- myhz1.1 (myosin, heavy polypeptide 1.1, skeletal muscle)
- myh6 (myosin, heavy chain 6, cardiac muscle, alpha)
- myh7l (myosin heavy chain 7-like)
- myhb (myosin, heavy chain b)

Identifier: DOID:0060253
Parent terms: is a Emery-Dreifuss muscular dystrophy
Child terms with annotated genes: autosomal dominant hyaline body myopathy (13)
